Disease: Royer Syndrome
Species: Homo sapiens
Database: DisGeNET, curated associations
UMLS: C0265222
Class: Disease or Syndrome

Associated genes (12):
- SNHG14 (small nucleolar RNA host gene 14): score 0.30; CTD; 0 papers
- NDN (necdin, MAGE family member): score 0.30; CTD; 0 papers
- SNRPN (small nuclear ribonucleoprotein polypeptide N): score 0.30; CTD; 0 papers
- MKRN3 (makorin ring finger protein 3): score 0.30; CTD; 0 papers
- HERC2 (HECT and RLD domain containing E3 ubiquitin protein ligase 2): score 0.30; CTD; 0 papers
- MKRN3-AS1 (MKRN3 antisense RNA 1): score 0.30; CTD; 0 papers
- NPAP1 (nuclear pore associated protein 1): score 0.30; CTD; 0 papers
- MAGEL2 (MAGE family member L2): score 0.30; CTD; 1 papers
- PWAR1 (Prader Willi/Angelman region RNA 1): score 0.30; CTD; 0 papers
- SNORD115-1 (small nucleolar RNA, C/D box 115-1): score 0.30; CTD; 0 papers
- PWRN1 (Prader-Willi region non-protein coding RNA 1): score 0.30; CTD; 0 papers
- SNORD116-1 (small nucleolar RNA, C/D box 116-1): score 0.30; CTD; 0 papers
